Disease: autosomal dominant nonsyndromic deafness 2B
Species: Homo sapiens
Database: Alliance of Genome Resources disease annotations
Description: An autosomal dominant nonsyndromic deafness that is characterized postlingual onset in the fourth decade of life with by high frequency progressive hearing loss and has material basis in mutation in the GJB3 gene on chromosome 1p34.3.
Identifier: DOID:0110559
Synonyms: autosomal dominant deafness 2B; AUTOSOMAL DOMINANT NONSYNDROMIC HEARING LOSS 2B; DFNA2B
Parent terms: is a autosomal dominant nonsyndromic deafness
Evidence codes: IAGP association of genotype and phenotype

Associated genes (1):
- GJB3 (gap junction protein beta 3): implicated, IAGP
